Organism: Homo sapiens
Source: Enrichr library Azimuth 2023
Set type: marker genes of a cell type
Resource: https://azimuth.hubmapconsortium.org/

Genes (9):
- C1QC (complement C1q C chain)
- HLA-DMA (major histocompatibility complex, class II, DM alpha)
- C1QA (complement C1q A chain)
- ACP5 (acid phosphatase 5, tartrate resistant)
- HLA-DPA1 (major histocompatibility complex, class II, DP alpha 1)
- HLA-DQA1 (major histocompatibility complex, class II, DQ alpha 1)
- HLA-DQB1 (major histocompatibility complex, class II, DQ beta 1)
- HLA-DPB1 (major histocompatibility complex, class II, DP beta 1)
- CTSS (cathepsin S)

Set: Lung V2 (HLCA)-ann Finest level-Alveolar Macrophages
